FAM171B (Homo sapiens): relations recorded in curated interaction databases

FAM171B interacts with AFDN (BioGRID) [PMID 34079125]; ARL13B (BioGRID) [PMID 35844135]; ATG16L1 (BioGRID) [PMID 37689310]; BMPR1A (IntAct/BioGRID) [PMID 28514442, 33961781]; C11orf52 (BioGRID) [PMID 34079125]; C4A (IntAct/BioGRID) [PMID 28514442, 33961781]; CAMK2D (IntAct/BioGRID) [PMID 21988832]; CAV1 (BioGRID) [PMID 34079125]; CDH1 (BioGRID) [PMID 25468996]; CTDSPL (IntAct/BioGRID) [PMID 27880917]; CXADR (BioGRID) [PMID 34079125]; EBAG9 (BioGRID) [PMID 34079125]; EPB41L4A (BioGRID) [PMID 34079125]; FAM171A1 (IntAct/BioGRID) [PMID 28514442, 33961781]; FAM171A2 (IntAct/BioGRID) [PMID 28514442, 33961781]; FGFR2 (IntAct/BioGRID) [PMID 28514442, 33961781]; FLOT1 (BioGRID) [PMID 34079125]; GJA1 (BioGRID) [PMID 34079125]; GJD3 (BioGRID) [PMID 34079125]; GNB2 (BioGRID) [PMID 37689310]; KCNJ2 (IntAct) [PMID 32541000]; KRAS (BioGRID) [PMID 34079125]; LAMTOR1 (BioGRID) [PMID 34079125]; LCK (BioGRID) [PMID 34079125]; LRP10 (BioGRID) [PMID 33961781].
FAM171B interacts with LYN (BioGRID) [PMID 34079125]; MARCKS (BioGRID) [PMID 34079125]; MFAP3 (IntAct/BioGRID) [PMID 28514442, 33961781]; MIB1 (IntAct/BioGRID) [PMID 28514442, 33961781]; MPP3 (IntAct/BioGRID) [PMID 21988832]; NTRK2 (IntAct/BioGRID) [PMID 35384245]; OCLN (BioGRID) [PMID 34079125]; PARD3 (BioGRID) [PMID 34079125]; PHKG2 (IntAct/BioGRID) [PMID 28514442]; PKHD1 (BioGRID) [PMID 34079125]; RAC1 (BioGRID) [PMID 31871319]; RAC3 (BioGRID) [PMID 31871319]; RHOA (BioGRID) [PMID 31871319]; RHOB (BioGRID) [PMID 34079125]; RHOF (BioGRID) [PMID 31871319]; RHOG (BioGRID) [PMID 31871319]; RHOH (BioGRID) [PMID 31871319]; RHOJ (BioGRID) [PMID 31871319]; RNF43 (BioGRID) [PMID 34702444]; SAR1B (BioGRID) [PMID 33961781]; STT3B (IntAct) [PMID 35384245]; STX10 (BioGRID) [PMID 33961781]; STX4 (BioGRID) [PMID 34079125]; STX6 (IntAct/BioGRID) [PMID 28514442, 33961781]; STX7 (BioGRID) [PMID 34079125].
FAM171B interacts with TMEM17 (IntAct/BioGRID) [PMID 26638075]; TYRO3 (BioGRID) [PMID 35384245]; ZFPL1 (BioGRID) [PMID 34079125].